# TG(18:1(11Z)/20:3n6/20:1(11Z))

Organism: Homo sapiens
Source: Harmonizome dataset HMDB Metabolites of Enzymes
Set type: metabolite
Association: protein-metabolite associations by manual literature curation
Measurement: association by literature curation

Genes (34):
- SLC27A1 (solute carrier family 27 member 1)
- APOA1 (apolipoprotein A1)
- CES1 (carboxylesterase 1)
- PLB1 (phospholipase B1)
- PNLIPRP2 (pancreatic lipase related protein 2 (gene/pseudogene))
- PNPLA3 (patatin like domain 3, 1-acylglycerol-3-phosphate O-acyltransferase)
- LIPC (lipase C, hepatic type)
- PNPLA4 (patatin like domain 4, phospholipase and triacylglycerol lipase)
- CD36 (CD36 molecule (CD36 blood group))
- APOB (apolipoprotein B)
- P4HB (prolyl 4-hydroxylase subunit beta)
- LIPF (lipase F, gastric type)
- CEL (carboxyl ester lipase)
- MOGAT1 (monoacylglycerol O-acyltransferase 1)
- APOC3 (apolipoprotein C3)
- DGAT2 (diacylglycerol O-acyltransferase 2)
- PNLIP (pancreatic lipase)
- CETP (cholesteryl ester transfer protein)
- MOGAT3 (monoacylglycerol O-acyltransferase 3)
- MGLL (monoglyceride lipase)
- LIPA (lipase A, lysosomal acid type)
- CPT1A (carnitine palmitoyltransferase 1A)
- DGAT1 (diacylglycerol O-acyltransferase 1)
- MTTP (microsomal triglyceride transfer protein)
- APOA4 (apolipoprotein A4)
- CPT2 (carnitine palmitoyltransferase 2)
- MOGAT2 (monoacylglycerol O-acyltransferase 2)
- LIPG (lipase G, endothelial type)
- APOE (apolipoprotein E)
- CPT1B (carnitine palmitoyltransferase 1B)
- LIPE (lipase E, hormone sensitive type)
- LPL (lipoprotein lipase)
- APOA5 (apolipoprotein A5)
- PNLIPRP1 (pancreatic lipase related protein 1)

Link: http://www.hmdb.ca/metabolites/HMDB49452
